Relations of Homo sapiens ANKRD30A in curated interaction databases, through Pathway Commons

ANKRD30A interacts with ANKRD30B (BioGRID) [PMID 33961781]; LRRC31 (BioGRID) [PMID 33005030]; RAB3IP (BioGRID) [PMID 33961781]; SCLT1 (BioGRID) [PMID 33961781]; SPAG5 (BioGRID) [PMID 33961781]; UBC (BioGRID) [PMID 23314748].